Organism: Homo sapiens
Source: Enrichr library Rare Diseases AutoRIF Gene Lists
Set type: genes associated with a disease
Resource: https://amp.pharm.mssm.edu/geneshot/

Genes (101):
ACO1, ADM, AGA, AIDA, ASL, ATG5, BAX, BCL2L1, BCR, BCS1L, CALB1, CASP3, CBS, CHAT, CLPP, COL4A1, DARS2, ELAC2, F2, FAS, FASTKD2, FH, FRY, GAL, GDAP1,
GFM2, HBA1, HIF1A, HLA-DRB1, HP, ISL1, KIT, MAK, MAL, MFN1, MFN2, MMD2, MPG, MPV17, MRI1, MT-ATP6, MT-ATP8, MT-CO2, MT-ND1, MT-ND3, MT-ND4, MT-ND5, MTO1, MTOR, MTRFR,
NDUFA1, NDUFAF6, NDUFV1, NMB, NMS, NODAL, NPAT, NPS, NQO1, NQO2, NRF1, NUCLEOLIN, OPA1, P2RX2, PARL, PDHA1, PGC, PGD, PIM1, PINK1, POLG, POMC, POR, PRCC, PRKN,
PRSS1, PSD, PTEN, PTGS2, RAN, RARS2, REN, RHO, RHOA, RPE, RRM2B, SIRT1, SOD2, SPG7, STAT1, SUCLA2, SUCLG1, SURF1, TFAM, TFE3, TNF, TRMU, TUFM, TYR, UCN,
WFS1

Gene list: Mitochondrial encephalomyopathy lactic acidosis and stroke-like episodes
